Organism: Homo sapiens
Source: Probes & Drugs

Targets (5):
- SRC (SRC proto-oncogene, non-receptor tyrosine kinase): covalent; biochemical pActivity 9.0
- ERBB4 (erb-b2 receptor tyrosine kinase 4): biochemical pActivity 7.92
- ERBB2 (erb-b2 receptor tyrosine kinase 2): covalent; biochemical pActivity 6.42
- ABCG2 (ATP binding cassette subfamily G member 2 (JR blood group)): cellular pActivity 6.7
- EGFR (epidermal growth factor receptor): covalent; biochemical pActivity 9.02; cellular pActivity 8.45

Compound: CL-387785
